# chromatin organization

Organism: Nakaseomyces glabratus CBS 138
Source: Gene Ontology annotations
Aspect: biological process
Evidence codes: IEA electronic annotation; IMP mutant phenotype

The assembly or remodeling of chromatin composed of DNA complexed with histones, other associated proteins, and sometimes RNA.

Genes annotated directly (5):
- SET1 (histone methyltransferase SET1): acts upstream of or within, IMP PMID:35471041
- SGF11 (SAGA histone acetyltransferase complex subunit SGF11): acts upstream of or within, IMP PMID:37844959
- SGF73 (deubiquitination module subunit SGF73): acts upstream of or within, IMP PMID:37844959
- SUS1 (Sus1p): acts upstream of or within, IMP PMID:37844959
- UBP8 (ubiquitin-specific protease UBP8): acts upstream of or within, IMP PMID:37844959

Genes annotated directly: acts upstream of or within, IEA (7):
CAGL0D05258g, CAGL0J08030g, CAGL0K02321g, CAGL0L09042g, HDA1, HTZ1, RAD6

Further genes annotated to more specific terms (56):
- ABF1 (DNA-binding protein ABF1)
- ACT1 (actin)
- ADA3
- ANC1
- BRE1 (E3 ubiquitin-protein ligase BRE1)
- BRE2 (Bre2p)
- CAGL0A00825g
- CAGL0B02673g
- CAGL0B03333g
- CAGL0C02541g
- CAGL0C03047g
- CAGL0D05786g
- CAGL0E02585g
- CAGL0E02805g
- CAGL0F02079g
- CAGL0F05621g
- CAGL0F05797g
- CAGL0F08569g
- CAGL0G00528g
- CAGL0H00528g
- CAGL0H02805g
- CAGL0H04697g
- CAGL0I00968g
- CAGL0I07161g
- CAGL0J03696g
- CAGL0K04389g
- CAGL0K04543g
- CAGL0L01199g
- CAGL0L04774g
- CAGL0L05412g
- CAGL0L11352g
- CAGL0M02783g
- CAGL0M03201g
- CBF1 (Cbf1p)
- CHD1 (chromatin-remodeling ATPase CHD1)
- GCN5 (histone acetyltransferase GCN5)
- HHT1 (histone H3)
- HHT2 (histone H3)
- HHT3
- HOS2 (histone deacetylase HOS2)
- HSC82 (Hsp90 family chaperone HSC82)
- HST1 (HST1)
- HST2 (histone deacetylase HST2)
- INO80 (chromatin-remodeling ATPase INO80)
- RIF1 (DNA-binding protein RIF1)
- RPB2 (DNA-directed RNA polymerase II subunit RPB2)
- RPD3 (histone deacetylase RPD3)
- SIN3 (transcriptional regulator SIN3)
- SIR2 (SIR2)
- SIR3 (chromatin-silencing protein SIR3)
- SIR4 (chromatin-silencing protein SIR4)
- SNF2 (SWI/SNF catalytic subunit SNF2)
- STH1 (RSC chromatin remodeling complex ATPase subunit STH1)
- YDJ1 (type I HSP40 co-chaperone YDJ1)
- YKU70 (ATP-dependent DNA helicase YKU70)
- YKU80 (ATP-dependent DNA helicase YKU80)

Identifier: GO:0006325
Synonyms: chromatin organisation; establishment of chromatin architecture; establishment or maintenance of chromatin architecture
Parent terms: is a cellular component organization
Child terms with annotated genes: nucleosome assembly (3); chromatin remodeling (52); CENP-A containing chromatin assembly (7); heterochromatin organization (28); chromatin looping (3); DNA replication-dependent chromatin disassembly (1); nucleolar chromatin organization (1)
